Phenotype: flightless
Organism: Drosophila melanogaster
Source: FlyBase phenotype annotations (phenotypic class, or the anatomical structure affected)
Aspect: phenotypic class
Phenotype that is the absence of flight (GO:0060361). 'flight' is defined as: 'Self-propelled movement of an organism from one location to another through the air, usually by means of active wing movement.'
Identifier: FBcv:0000418
Parent terms: is a abnormal flight

Genes whose perturbation gives this phenotype (126):
- flw (flapwing): flw<3> (recessive) PMID:3135237; flw<2> (recessive) PMID:410901; flw<4> (dominant) PMID:6811687; 3 more
- Oli (Olig family): Oli<Δ9> PMID:22796650
- dx (deltex): dx<1> (recessive, heat sensitive) PMID:2123462; dx<1> (recessive) PMID:1592246; dx<S1M> (recessive) PMID:2123462; 1 more
- unc-4 (unc-4): unc-4<DBD> PMID:32216875
- bru1 (bruno 1): bru1<M1> PMID:30818081
- AP-2alpha (Adaptor Protein complex 2, alpha subunit): AP-2α<2> PMID:9118220
- mib2 (mind bomb 2): mib2<S1259> PMID:28282454; mib2<S1456> PMID:28282454
- Gpdh1 (Glycerol-3-phosphate dehydrogenase 1): Gpdh1<Δ9-2> (recessive) PMID:16204217; Gpdh1<nRZ1> (dominant) PMID:3147213; Gpdh1<nSP4> (dominant) PMID:3147213; 9 more
- Bx (Beadex): Bx<hdp-n89> PMID:18329012; Bx<hdp-n60> PMID:18329012
- ifm(2)RS2: ifm(2)RS2<1> (recessive) PMID:17546092
- Flutter (Flutter): Flutter<2> (recessive) PMID:6811687; Flutter<1> (semidominant) PMID:6811687
- Pink1 (PTEN-induced putative kinase 1): Pink1<B9> PMID:16672980; Pink1<B9> PMID:19056353; Pink1<B9> PMID:29456190; 2 more
- Neto (Neuropilin and tolloid-like): Neto<109> PMID:22499592
- rho (rhomboid): rho<unspecified> (recessive)
- Sema2a (Semaphorin 2a): Sema2a<03474> (recessive) PMID:8269517; Sema2a<03021> (recessive) PMID:8269517
- ISO-Q (ISO-Q): ISO-Q<ISO-Q> (recessive) PMID:9583239
- Mpe (Monoplane): Mpe<1>
- Tret1-2 (Trehalose transporter 1-2): Tret1l<LL03974> PMID:26235423
- form3 (formin 3): form3<C265> PMID:40084430
- Mlc2 (Myosin light chain 2): Mlc2<S66A,S67A> PMID:7715694; Mlc2<S66A,S67A> PMID:10777748; Mlc2<S66A> PMID:7715706; 5 more
- ari-1 (ariadne 1): ari-1<T-GT15> (recessive) PMID:29689197; ari-1<unspecified> (recessive) PMID:10880484
- vtw (vertical wings): vtw<2> (recessive) PMID:410901; vtw<2>; vtw<1>; 1 more
- ifm(2)RS5: ifm(2)RS5<1> (recessive) PMID:17546092
- MAN1 (MAN1): MAN1<ΔC> PMID:20036230
- Gorab (Golgin, RAB6 interacting): Gorab<1> (heat sensitive) PMID:29892014; Gorab<2> (heat sensitive) PMID:29892014
- fldA (flight defective A at 46C): fldA<1> (recessive)
- Amph (Amphiphysin): Amph<26> PMID:11711432; Amph<26> PMID:11748137; Amph<54> PMID:11748137
- Flacc (Fl(2)d-associated complex component): Flacc<A> (male) PMID:29555755
- DCTN1-p150 (Dynactin 1, p150 subunit): DCTN1-p150<G38S> PMID:22542187
- CanB2 (Calcineurin B2): CanB2<EP774> PMID:12538857; CanB2<x1> PMID:20561515
- Msp300 (Muscle-specific protein 300 kDa): Msp300<3prime> PMID:22927463
- klar (klarsicht): klar<Δ1-18> PMID:22927463
- ss (spineless): ss<a> (recessive); ss<a40a> (recessive); ss<aB> (recessive); 2 more
- Dbx (Dbx): Dbx<Δ48> PMID:19710170
- how (held out wings): how<13> PMID:9169854; how<1A122> PMID:9169854; how<15> PMID:9169854
- dlg1 (discs large 1): dlg1<7> PMID:9152008
- spas (spastin): spas<5.75> PMID:15562320
- Cam (Calmodulin): Cam<3c1> PMID:9409836
- tutl (turtle): tutl<k14703> (recessive) PMID:11312296; tutl<1> (recessive) PMID:11312296; tutl<2> (recessive) PMID:11312296
- Mical (Molecule interacting with CasL): Mical<unspecified> PMID:17350233
- fliC: fliC<2> (recessive, heat sensitive) PMID:3135237
- ebo (ellipsoid body open): ebo<678>
- CG32121 (uncharacterized protein): tono<ΔZFs-HA> PMID:39163855; tono<1> PMID:39163855; tono<2> PMID:39163855; 1 more
- elav (embryonic lethal abnormal vision): elav<ts1> (heat sensitive) PMID:8582616; elav<20> (heat sensitive) PMID:8582616; elav<19> (heat sensitive) PMID:8582616
- nolo (no long nerve cord): nolo<Δ4-12> PMID:24859129
- up (upheld): up<2> (dominant) PMID:3135237; up<3> (dominant) PMID:3135237; up<2> (dominant) PMID:6811687; 16 more
- ifm(2)RS4: ifm(2)RS4<1> (recessive) PMID:17546092
- sls (sallimus): sls<Ket-14> (dominant) PMID:10629221
- eys (eyes shut): eys<2649> (heat sensitive) PMID:18297055
- Sply (Sphingosine-1-phosphate lyase): Sply<05091> (recessive) PMID:12702658
- Ppcs (Phosphopantothenoylcysteine synthetase): Ppcs<1> PMID:18407920
- Wnt2 (Wnt oncogene analog 2): Wnt2<RJ> (heat sensitive) PMID:11884040
- ap (apterous): ap<41F> (recessive) PMID:1524829
- betaTub60D (beta-Tubulin at 60D): βTub60D<1> PMID:2127581; βTub60D<4> PMID:2127581; βTub60D<5> PMID:2127581
- Ythdc1 (YTH domain containing 1): Ythdc1<NP3> PMID:28675155
- HtrA2 (HTRA2-related serine protease): HtrA2<Δ1> PMID:19282869
- vg (vestigial): vg<null> PMID:22094701
- br (broad): br<rbp-2> (partially) PMID:9013928
- TpnC4 (Troponin C isoform 4): TpnC4<F2-3> PMID:28077621
- fliE: fliE<1> (heat sensitive) PMID:2703940
- Obsc (Obscurin): Obsc<EY15484> PMID:22467859
- wupA (wings up A): wupA<hdp-101> (semidominant, heat sensitive) PMID:3135237; wupA<hdp-2> (recessive) PMID:410901; wupA<fliH> (recessive) PMID:3135237; 13 more
- fliK: fliK<2> (heat sensitive) PMID:2703940; fliK<9>
- twf (twinfilin): twf<EP3701> PMID:11724820
- Mhc (Myosin heavy chain): Mhc<5> (semidominant) PMID:3135237; Mhc<6> (semidominant) PMID:7776366; Mhc<6> (semidominant) PMID:3135237; 46 more
- ifm(2)RU3 (indirect flight muscle (2) RU3): ifm(2)RU3<8> (recessive) PMID:17546092; ifm(2)RU3<7> (recessive) PMID:17546092
- fldB (flight defective B at 89B): fldB<LH77c> (recessive); fldB<J10> (recessive); fldB<E71c> (recessive); 1 more
- ifm(2)RS3: ifm(2)RS3<1> (recessive) PMID:17546092
- N (Notch): N<l1N-ts1> (heat sensitive) PMID:11711879
- Syt1 (Synaptotagmin 1): Syt1<AD4> PMID:11668675
- Mettl14 (Methyltransferase like 14): Mettl14<SK1> (adult stage) PMID:28675155
- fliI: fliI<10> PMID:2113574; fliI<1> (recessive, heat sensitive) PMID:17248760; fliI<14> PMID:2113574; 11 more
- Orai (orai): Orai<EY09167> (recessive) PMID:26446229
- park (parkin): park<Δ21> PMID:15073152; park<1> PMID:19056353; park<c00062> PMID:25963948
- mir-34 (mir-34 stem loop): mir-34<null> (progressive) PMID:26081261
- clu (clueless): clu<d08713> PMID:19638420; clu<169> PMID:23835532
- Zasp67 (Z band alternatively spliced PDZ-motif protein 67): Zasp67<CRISPR> (recessive) PMID:31123042
- eg (eagle): eg<T6> PMID:9425141; eg<P289> PMID:9425141
- hid (head involution defective): hid<unspecified> (dominant)
- CG10948 (uncharacterized protein): anw<1> PMID:41002027
- Ppat-Dpck (Bifunctional Phosphopantetheine adenylyltransferase - Dephospho-CoA kinase): Ppat-Dpck<43> PMID:18407920
- mys (myospheroid): mys<8> (recessive) PMID:8119134; mys<ts93> PMID:6811687
- l(3)neo38 (lethal (3) neo38): l(3)neo38<CRISPR> PMID:33171098
- stj (straightjacket): stj<k10814> (recessive) PMID:18171920
- bul (bulge): bul<D> PMID:7498742
- ftl2 (flightless-2nd): ftl2<1>
- sr (stripe): sr<1> (recessive) PMID:3135237
- rsd (raised): rsd<1> (dominant, cold sensitive) PMID:3135237
- fln (flightin): fln<0>; fln<0> PMID:15671343; fln<0> PMID:12750333; 1 more
- gnd (grounded): gnd<2> PMID:6811687; gnd<1> PMID:6811687; gnd<3> PMID:6811687; 1 more
- ifm(2)RS6: ifm(2)RS6<1> (recessive) PMID:17546092
- ewg (erect wing): ewg<1> (recessive) PMID:3135237
- Su(var)3-3 (Suppressor of variegation 3-3): Su(var)3-3<ΔN> (recessive) PMID:17462898
- fliD: fliD<1> (heat sensitive) PMID:2703940
- Pkcdelta (Protein kinase C delta): Pkcδ<e04408> PMID:32753389
- PRL-1 (PRL-1 phosphatase): PRL-1<16> (chemical conditional) PMID:31404830
- sha (shavenoid): sha<unspecified>
- grunt: grunt<1> (recessive) PMID:8454205
- KA16-II (KA16-II): KA16-II<KA16-II> (recessive) PMID:9583239
- ifm(2)RS1: ifm(2)RS1<1> (recessive) PMID:17546092
- H (Hairless): H<mutNLS3NES> PMID:38790181; H<WA> PMID:38790181
- Tm2 (Tropomyosin 2): Tm2<S2> (dominant) PMID:8909542; Tm2<3> (dominant); Tm2<DL2> (dominant) PMID:11359941; 7 more
- Lam (Lamin): Lam<P> (recessive) PMID:9166402
- tn (thin): tn<GD8908> PMID:23729735
- Smn (survival motor neuron): Smn<E33> PMID:17353360; Smn<E33> PMID:24391840
- bdg (bedraggled): bdg<36> PMID:17890365; bdg<164> PMID:17890365
- shakB (shaking B): shakB<25> PMID:2499511
- pigs (pickled eggs): pigs<1> PMID:20150280
- Atg17 (Autophagy-related 17): Atg17<MI01469> PMID:23819996
- fliN: fliN<3> (recessive) PMID:8056306; fliN<N6> (recessive) PMID:8056306; fliN<N201> (recessive) PMID:8056306
- Rab5 (Rab5): Rab5<4> PMID:12743108; Rab5<3> PMID:12743108; Rab5<k08232> PMID:12743108
- DAAM (Dishevelled Associated Activator of Morphogenesis): DAAM<Ex1> PMID:24586196
- fli-385: fli-385<1> (recessive) PMID:17248760
- Cyp303a1 (Cytochrome P450 303a1): Cyp303a1<AS96> PMID:15327788; Cyp303a1<2> PMID:15327788; Cyp303a1<1> PMID:15327788
- Gpo1 (Glycerophosphate oxidase 1): Gpo1<n332> (recessive) PMID:3147213
- Cf2 (Chorion factor 2): Cf2<KG05342> PMID:18448314
- fliG: fliG<1>; fliG<2>
- fbl (fumble): fbl<1> PMID:18407920
- air (aircraft): air<1>
- l(3)Lak (lethal(3)Laker): l(3)Lak<3> (dominant) PMID:8056306; l(3)Lak<1> (dominant) PMID:8056306; l(3)Lak<4> (dominant) PMID:8056306; 2 more
- qless (qless): qless<EP984> (dominant)
- Actn (alpha actinin): Actn<2> (semidominant) PMID:3135237; Actn<4> (recessive) PMID:1734023; Actn<1> (recessive) PMID:1734023; 5 more
- tsh (teashirt): tsh<ae-l> (recessive) PMID:10382289; tsh<ae-l>
- Act88F (Actin 88F): Act88F<8> (dominant, cold sensitive) PMID:3135237; Act88F<N142> (dominant) PMID:8056306; Act88F<N155> (dominant) PMID:8056306; 22 more
- hig (hikaru genki): hig<dd37> PMID:8625810
- fliF: fliF<3> (recessive) PMID:3135237; fliF<1> (recessive) PMID:3135237; fliF<2> PMID:6811687; 1 more
